GO term: DNA-templated transcription
Species: Candidozyma auris
Database: Gene Ontology annotations
Description: The synthesis of an RNA transcript from a DNA template.
Identifier: GO:0006351
Synonyms: DNA-dependent transcription; transcription, DNA-dependent; transcription, DNA-templated
Parent terms: is a RNA biosynthetic process; part of gene expression
Child terms with annotated genes: DNA-templated transcription initiation (56); DNA-templated transcription termination (5); DNA-templated transcription elongation (4); transcription by RNA polymerase I (6); transcription by RNA polymerase II (38); transcription by RNA polymerase III (13); mitochondrial transcription (1)
Aspect: biological process
Evidence codes: IEA electronic annotation

Genes annotated directly: acts upstream of or within, IEA (125):
CJI97_005093, CJI97_002739, CJI97_001323, CJI97_000194, CJI97_004591, CJI97_004633, B9J08_002710, CJI97_001065, MRR1c, CJI97_004828, B9J08_003862, CJI97_002947, B9J08_003269, CJI97_003524, B9J08_003940, CJI97_001565, B9J08_002128, B9J08_004861, B9J08_005038, B9J08_001620, CJI97_001612, B9J08_004679, B9J08_001378, CJI97_000711, CJI97_004141,
B9J08_001047, CJI97_001109, CJI97_003317, B9J08_004303, B9J08_005155, CJI97_004632, CJI97_003553, CJI97_003003, B9J08_001979, TAC1a, B9J08_000721, CJI97_001690, B9J08_001539, RPB1, CJI97_003963, B9J08_003425, B9J08_001093, CJI97_001867, B9J08_004073, CJI97_002176, CJI97_005521, TAC1b, B9J08_000710, B9J08_001649, CJI97_001472,
B9J08_003780, B9J08_001524, B9J08_000927, CJI97_002763, B9J08_000215, CJI97_001027, B9J08_002169, CJI97_000722, CJI97_003739, CJI97_000920, B9J08_004222, B9J08_002930, CJI97_004082, CJI97_004833, CJI97_002319, CJI97_001770, CJI97_005194, CJI97_002727, MRR1b, CJI97_003004, B9J08_002891, B9J08_001720, B9J08_001134, B9J08_001946, CJI97_001499,
B9J08_004619, CJI97_002164, CJI97_004416, CJI97_004773, CJI97_003751, B9J08_003479, CJI97_005239, CJI97_000957, CJI97_000945, B9J08_005110, CJI97_003786, B9J08_004624, B9J08_003992, MRR1, CJI97_005471, CJI97_001267, CJI97_004031, CJI97_002581, B9J08_002217, B9J08_000902, B9J08_000192, CJI97_001992, CJI97_004652, B9J08_002787, CJI97_004287,
B9J08_001920, B9J08_003242, B9J08_001007, B9J08_005010, B9J08_003721, B9J08_002674, B9J08_001337, CJI97_003852, CJI97_004388, B9J08_001283, CJI97_002381, CJI97_003203, CJI97_003344, B9J08_002448, B9J08_001495, B9J08_005438, RPB2, B9J08_001107, B9J08_004169, CJI97_001350, B9J08_000939, CJI97_001067, CJI97_002842, CJI97_004365, CJI97_005122

Further genes annotated to more specific terms (61):
- B9J08_003915
- CJI97_003999
- B9J08_003990
- B9J08_004325
- B9J08_003717
- B9J08_000704
- CJI97_002434
- CJI97_004312
- CJI97_002264
- B9J08_003131
- B9J08_004980
- CJI97_000142
- CJI97_000668
- B9J08_004800
- CJI97_002955
- CJI97_005203
- CJI97_003487
- B9J08_001773
- B9J08_004025
- B9J08_001557
- CJI97_003362
- B9J08_005113
- CJI97_003444
- CJI97_002124
- B9J08_004035
- B9J08_000667
- B9J08_000916
- B9J08_003842
- B9J08_003412
- B9J08_004081
- B9J08_003861
- B9J08_004402
- CJI97_001572
- B9J08_004806
- B9J08_003087
- B9J08_004247
- CJI97_001250
- CJI97_000535
- GCN5 (histone acetyltransferase GCN5)
- CJI97_001179
- B9J08_001192
- B9J08_005480
- CJI97_003915
- B9J08_005119
- B9J08_001140
- CJI97_000680
- B9J08_002210
- CJI97_001466
- B9J08_003182
- B9J08_003545
- B9J08_002580
- B9J08_001396
- B9J08_002898
- B9J08_000762
- CJI97_003618
- B9J08_001354
- CJI97_002972
- B9J08_000750
- B9J08_005384
- B9J08_004340
- CJI97_005318
